ZNF669 (zinc finger protein 669)
Homo sapiens, ChEA3 tissue library, brain

Content: genes co-expressed with the factor in samples of this tissue

Co-expressed genes (300):
TVP23B, RP11-1180F24.1, MTND5P24, RP11-578F21.9, MTCYBP3, SPAM1, RP11-423E7.1, AC009963.6, CLCP2, RP11-570L14.1, SLC5A1, AL590762.10, CICP19, TTLL13, HTRA4, SCART1, TECRL, LDHAL6CP, MTND6P18, RP11-307A17.2, MCOLN3, RP11-453N18.1, ARID2, CCDC150, TCF23,
LGALS9C, MCOLN2, ORC3, LGALS9B, RP11-343C2.10, SMPDL3A, CYP2B7P, ZNF286A, SLFN12L, RP11-277I20.2, PARP15, MFSD8, RP11-420K10.1, NIBAN3, SLC30A7, DDX5, WTAP, SULT2A1, IL12RB1, RP11-335E14.1, RP11-831F12.4, OLA1P3, LY9, LINC02898, ENAH,
MRPL42, DYNAP, SMARCAD1, ZFAND6, RPL9P29, RP11-386I23.1, ANGPT4, C1orf56, RDH16, POTEC, FRMD5, STMN1, HAT1, ACSM2B, AL365202.1, KCNA7, SNRPGP10, ETNK1, AC008565.1, KLF8, LCOR, MMS22L, ANKRD20A19P, FANCL, PATE4,
SMAD9, KIR3DX1, MDM4, NECTIN4, NHSL1, CKS2, CTCFL, GADL1, ASB4, PDE6A, SRSF3, REXO1L1P, HTN1, ZNF286B, ZNF829, GGT6, RP4-635E18.9, GCSAML, ALPK1, PRKD3, CTD-2554C21.2, TPTE2P2, PHIP, ZGRF1, TMEM236,
ANKLE1, OR4A14P, BSND, PPIP5K2, ZNF562, PTBP2, POLR2H, C4BPB, TMEM33, RBM44, TRA2A, RP11-572P18.1, SRSF6, SLC39A9, RANBP17, TOB1, GNPDA2, LBX2, SMC3, TEX35, SHLD2, AMD1P4, RP11-749H20.3, MTND1P32, CTC-359D24.3,
CSNK1A1, KNL1, RP11-231P20.5, CIMIP5, CYP4F11, AKR1B15, ATAD5, ZC3H11D, COLEC11, HERC2P8, PPP1R12A, RP1-76C18.1, DFFA, HERC2P5, PCNPP4, ZNF140, H3-3B, CELA2A, DCLRE1C, AC013429.5, TRAPPC3L, RP11-19G24.2, ZNF662, NXNL2, RND3,
ZNF548, DNTTIP2, GALR1, OTUD6A, NUSAP1, MCTP2, C6orf62, SYNE2, TRMT13, FANCD2, CFAP69, LCLAT1, KLHL28, AP002962.1, USP3, MAPK1IP1L, TPH2, FCRL5, HELB, CNOT9, APOL4, RBPJ, SPRY1, ARRDC3, TSPAN10,
ZNF674, RAD17, PPP2R5E, KLRD1, ANKRD10, KLHL33, EFCAB3, HRK, AC008072.1, SRSF10, SKINT1L, TNFRSF9, WEE1, MIER1, PRDM9, HMGN2, ZFP82, CYSLTR1, USHBP1, INSL6, HCAR1, C2orf15, EIF4E, C2orf92, DPH6,
RRN3P1, SPANXN2, DELEC1, NKTR, MIDEAS, RP11-677M14.6, RO60, ODR4, ALG11, DCP2, ULK4P2, KCNK6, AKAP13, SRGAP2C, ZNF22, ALG10B, AC092106.1, AC005776.1, PABPC1L, NDC80, CEP95, RP11-681L4.2, NR2C1, ABHD15, TOGARAM2,
ADGRE2, SLC6A14, PLIN5, ATP5F1AP10, AEBP2, RBMXL1, TCF4, FAM76A, VNN3P, TMC2, IYD, NUDT19, INTS6, DENND2C, ZNF665, RIMKLB, CASP2, MYOM3, CCDC200, PINLYP, F2RL3, BAZ2B, DORIP1, RP11-1023L17.1, UGT2A1,
SPATA6L, MORF4L1, CPAP, ZNF397, FAM184B, DNAJB7, NUP155, REL, THUMPD1, CYP4F8, POU2AF1, MDH1B, THEM4, PNPLA5, TMEM209, FANCM, ZNF33B, GSG1, NCMAP, POF1B, ZNF814, HMGB1, MZB1, ARF6, N4BP2L2,
PLA2G4D, NUP107, RAD51AP1, UGT1A1, POTEH, WHAMMP3, SLC30A2, RP11-455G16.1, AP006285.1, AP006285.2, CDK1, AC016712.1, STXBP4, ACSM2A, MPPED2, CRACR2A, PAFAH1B2, PRDM7, CHMP1B2P, PSMC6, RP11-368J21.3, RP11-16E23.4, RP11-575G13.2, ST7L, RP11-153M7.3
